# growth hormone receptor signaling pathway

Organism: Bos taurus
Source: Gene Ontology annotations
Aspect: biological process
Evidence codes: IBA biological aspect of ancestor; IEA electronic annotation

The series of molecular signals generated as a consequence of growth hormone receptor binding to its physiological ligand.

Genes annotated directly (7):
- A1BG (alpha-1-B glycoprotein): involved in, IBA
- CSF2RA (colony stimulating factor 2 receptor subunit alpha): involved in, IBA
- GH1 (growth hormone 1): involved in, IBA
- GHR (growth hormone receptor): involved in, IEA; IBA
- IGF1 (insulin like growth factor 1): involved in, IEA
- JAK2 (Janus kinase 2): involved in, IEA
- STAT3 (signal transducer and activator of transcription 3): involved in, IEA

Further genes annotated to more specific terms (6):
TYK2 STAT6 STAT5B JAK1 STAT5A JAK3

Identifier: GO:0060396
Synonyms: growth hormone receptor signalling pathway
Parent terms: is a cell surface receptor protein tyrosine kinase signaling pathway; part of cellular response to growth hormone stimulus
Child terms with annotated genes: growth hormone receptor signaling pathway via JAK-STAT (8)
